GO term: presynaptic active zone dense projection
Species: Caenorhabditis elegans
Database: Gene Ontology annotations
Description: Electron dense projection extending from the cytomatrix into the cytoplasm on which synaptic vesicles are tethered.
Identifier: GO:0097445
Synonyms: active zone dense projection; pre-synaptic active zone dense projection
Parent terms: is a cellular anatomical structure; part of presynaptic active zone
Aspect: cellular component
Evidence codes: IDA direct assay

Genes annotated directly (1):
- syd-2 (Liprin-alpha): located in, IDA PMID:16885217
